brexanolone catabolic process
Macaca mulatta, Gene Ontology annotations

The chemical reactions and pathways resulting in the breakdown of brexanolone.

Identifier: GO:0062175
Synonyms: allopregnanolone breakdown; allopregnanolone catabolic process; allopregnanolone catabolism; allopregnanolone degradation; allotetrahydroprogesterone breakdown; allotetrahydroprogesterone catabolic process
Parent terms: is a steroid catabolic process; is a ketone catabolic process; is a brexanolone metabolic process
Aspect: biological process
Evidence codes: IEA electronic annotation

Genes annotated directly (1):
- HSD17B6 (hydroxysteroid 17-beta dehydrogenase 6): involved in, IEA
